Disease: X-linked intellectual disability, Porteous type
Species: Homo sapiens
Database: Orphanet rare diseases and associated genes
Identifier: ORPHA:93945
Parent terms: is a Renpenning syndrome

Associated genes (1):
- PQBP1 (polyglutamine binding protein 1): disease-causing germline mutation(s)
